# endocytic recycling

Organism: Mus musculus
Source: Gene Ontology annotations
Aspect: biological process
Evidence codes: IBA biological aspect of ancestor; IDA direct assay; IEA electronic annotation; IMP mutant phenotype; ISO sequence orthology; ISS sequence or structural similarity

The directed movement of membrane-bounded vesicles from endosomes back to the plasma membrane, a trafficking pathway that promotes the recycling of internalized transmembrane proteins.

Genes annotated directly (29):
- Acap2 (ArfGAP with coiled-coil, ankyrin repeat and PH domains 2): involved in, ISS; ISO
- Ankrd50 (ankyrin repeat domain 50): involved in, ISO
- Arf6 (ARF GTPase 6): involved in, ISO; IEA
- Bltp1 (bridge-like lipid transfer protein family member 1): involved in, ISS; ISO
- Coro1a (coronin, actin binding protein 1A): acts upstream of or within, IMP (occurs in sympathetic neuron) PMID:24270184
- Dennd1a (DENN domain containing 1A): involved in, IDA PMID:20159556; IBA; IEA
- Dennd1b (DENN domain containing 1B): involved in, IMP PMID:26774822; IBA; IEA
- Dennd1c (DENN domain containing 1C): involved in, IBA; IEA
- Dnajc13 (DnaJ heat shock protein family (Hsp40) member C13): involved in, ISO
- Eipr1 (EARP complex and GARP complex interacting protein 1): involved in, ISS; ISO; IEA
- Epg5 (ectopic P-granules 5 autophagy tethering factor): acts upstream of or within, IMP (occurs in fibroblast) PMID:23479740
- Eps15 (EGFR pathway substrate 15): involved in, ISO; IEA
- Fcgr2b (Fc receptor, IgG, low affinity IIb): involved in, ISO
- Gga3 (golgi associated, gamma adaptin ear containing, ARF binding protein 3): involved in, ISO; IEA
- Mamdc4 (MAM domain containing 4): acts upstream of or within, IMP (occurs in enterocyte) PMID:29322087
- Micall2 (MICAL-like 2): acts upstream of or within, IDA PMID:16525024 | involved in, IMP PMID:18094055; IBA
- Myo1d (myosin ID): involved in, ISS
- Rab10 (RAB10, member RAS oncogene family): involved in, IMP PMID:27354378
- Rab13 (RAB13, member RAS oncogene family): involved in, IMP PMID:15528189; IBA; IEA; ISO
- Rab14 (RAB14, member RAS oncogene family): involved in, IEA; ISS; ISO
- Rab17 (RAB17, member RAS oncogene family): involved in, IMP PMID:9490718; IBA
- Sec13 (SEC13 homolog, nuclear pore and COPII coat complex component): involved in, ISS
- Sec16a (SEC16 homolog A, endoplasmic reticulum export factor): involved in, IMP PMID:27354378
- Sec23a (SEC23 homolog A, COPII coat complex component): involved in, IMP PMID:27354378
- Stx12 (syntaxin 12): involved in, ISS; ISO
- Stx6 (syntaxin 6): acts upstream of or within, ISO PMID:25799061 | involved in, ISS; ISO
- Vps35l (VPS35 endosomal protein sorting factor like): involved in, IEA; ISS; IBA; ISO
- Vps50 (VPS50 EARP/GARPII complex subunit): acts upstream of or within, IDA PMID:25799061; ISO PMID:25799061 | involved in, IEA; ISS; IBA; ISO
- Washc1 (WASH complex subunit 1): involved in, IMP PMID:23275443; IBA

Genes annotated directly: involved in, IBA (15):
- Ehbp1 (EH domain binding protein 1)
- Ehbp1l1 (EH domain binding protein 1-like 1)
- Hgs (HGF-regulated tyrosine kinase substrate)
- Rab11fip4 (RAB11 family interacting protein 4 (class II))
- Rab12 (RAB12, member RAS oncogene family)
- Rab35 (RAB35, member RAS oncogene family)
- Rab8a (RAB8A, member RAS oncogene family)
- Rab8b (RAB8B, member RAS oncogene family)
- Snx12 (sorting nexin 12)
- Snx3 (sorting nexin 3)
- Snx30 (sorting nexin family member 30)
- Snx31 (sorting nexin 31)
- Snx7 (sorting nexin 7)
- Vps54 (VPS54 GARP complex subunit)
- Wipf3 (WAS/WASL interacting protein family, member 3)

Genes annotated directly: involved in, ISS; IBA; IEA; ISO (12):
- Rab11fip3 (RAB11 family interacting protein 3 (class II))
- Ehd4 (EH-domain containing 4)
- Snx27 (sorting nexin family member 27)
- Vps51 (VPS51 GARP complex subunit)
- Ehd3 (EH-domain containing 3)
- Snx17 (sorting nexin 17)
- Ehd1 (EH-domain containing 1)
- Vps52 (VPS52 GARP complex subunit)
- Ccdc22 (coiled-coil domain containing 22)
- Ehd2 (EH-domain containing 2)
- Micall1 (microtubule associated monooxygenase, calponin and LIM domain containing -like 1)
- Arl4c (ADP-ribosylation factor-like 4C)

Genes annotated directly: involved in, ISS; IEA; ISO (9):
Ccdc93, Cmtm6, Rab11b, Snx4, Vps26a, Vps26c, Vps29, Vps35, Vps53

Genes annotated directly: involved in, IEA; ISO (7):
- Dync1li1 (dynein cytoplasmic 1 light intermediate chain 1)
- Entr1 (endosome associated trafficking regulator 1)
- Rab11a (RAB11A, member RAS oncogene family)
- Snf8 (SNF8, ESCRT-II complex subunit, homolog (S. cerevisiae))
- Stx16 (syntaxin 16)
- Vps39 (VPS39 HOPS complex subunit)
- Vti1a (vesicle transport through interaction with t-SNAREs 1A)

Genes annotated directly: involved in, IBA; IEA; ISO (4):
Lmtk2 Ankrd27 Ptpn23 Vamp4

Further genes annotated to more specific terms (15):
- Scrib (scribbled planar cell polarity)
- Snap23 (synaptosomal-associated protein 23)
- Nsg1 (neuron specific gene family member 1)
- Trarg1 (trafficking regulator of GLUT4 (SLC2A4) 1)
- Grip2 (glutamate receptor interacting protein 2)
- Grip1 (glutamate receptor interacting protein 1)
- Lrrc7 (leucine rich repeat containing 7)
- Mfsd8 (major facilitator superfamily domain containing 8)
- Atp6ap1 (ATPase, H+ transporting, lysosomal accessory protein 1)
- Myo5b (myosin VB)
- Stx11 (syntaxin 11)
- Sorl1 (sortilin-related receptor, LDLR class A repeats-containing)
- Scarb2 (scavenger receptor class B, member 2)
- Rab7 (RAB7, member RAS oncogene family)
- Vps13b (vacuolar protein sorting 13B)

Identifier: GO:0032456
Synonyms: retrograde transport, endosome to plasma membrane
Parent terms: is a endosomal transport; is a vesicle-mediated transport to the plasma membrane
Child terms with annotated genes: slow endocytic recycling (2); endosome to plasma membrane protein transport (20)
